microRNA set: Carcinoma, Thyroid, Medullary
Species: Homo sapiens
Database: miEAA, HMDD precursor

microRNAs (9):
hsa-mir-183 hsa-mir-214 hsa-mir-375 hsa-mir-197 hsa-mir-182 hsa-mir-99a hsa-mir-10a hsa-mir-21 hsa-mir-151a
